# Pit cell, Stomach, Gastric cancer

Organism: Homo sapiens
Source: CellMarker 2.0
Tissue: Stomach
Condition: Gastric cancer

Marker genes (3):
- GKN1 (gastrokine 1): experiment (PMID 32685004)
- MUC5AC (mucin 5AC, oligomeric mucus/gel-forming): experiment (PMID 32685004)
- TFF1 (trefoil factor 1): experiment (PMID 32685004)

Papers: Nuclear MYH9-induced CTNNB1 transcription, targeted by staurosporin, promotes gastric cancer cell anoikis resistance and metastasis. Theranostics 2020 (PMID 32685004)
